Acute mountain sickness
Homo sapiens, Enrichr library Rare Diseases GeneRIF Gene Lists

Set type: genes associated with a disease
Resource: https://www.ncbi.nlm.nih.gov/gene/about-generif

Genes (41):
ACE, ADM, ADORA2B, ADRB2, AGT, AGTR1, AKT3, ANGPTL4, APOA1, APOA4, APOB, APOC3, BDKRB2, CAPNS1, CBLIF, CXCL8, CYP11B2, EDN1, EGLN1, EPAS1, EPO, FAM149A, FLT1, GNB3, GSTM1,
GSTT1, HIF1A, HIF1AN, HP, HSPA1A, HSPA1B, HSPA1L, NOS3, NPPB, NR3C1, S100B, SLC25A14, VEGFA, VEGFC, VEGFD, VHL
